Disease: Idiopathic Generalized Epilepsy
Species: Rattus norvegicus
Database: Alliance of Genome Resources disease annotations
Description: This s a type of epilepsy where seizures originate from both sides of the brain simultaneously, with no identifiable structural abnormality. It is characterized by generalized seizures, including absence, myoclonic, and generalized tonic-clonic seizures. IGE is often considered genetic, with a predisposition to seizures due to genetic factors.
Identifier: DOID:9009315
Synonyms: EIG; genetic generalized epilepsy; primary generalized epilepsy
Parent terms: is a generalized epilepsy
Child terms with annotated genes: generalized epilepsy with febrile seizures plus (16); myoclonic-atonic epilepsy (10); idiopathic generalized epilepsy 20 (1)
Evidence codes: IEA electronic annotation; IMP mutant phenotype

Associated genes (12):
- Cacna1a (calcium voltage-gated channel subunit alpha1 A): implicated via orthology, IEA based on CACNA1A (Hsa)
- Cacnb4 (calcium voltage-gated channel auxiliary subunit beta 4): implicated via orthology, IEA based on CACNB4 (Hsa)
- Casr (calcium-sensing receptor): implicated via orthology, IEA based on CASR (Hsa)
- Dnm1 (dynamin 1): implicated via orthology, IEA based on Dnm1 (Mmu)
- Gabra1 (gamma-aminobutyric acid type A receptor subunit alpha 1): implicated via orthology, IEA based on Gabra1 (Mmu)
- Hcn4 (hyperpolarization activated cyclic nucleotide-gated potassium channel 4): implicated via orthology, IEA based on HCN4 (Hsa)
- Kcnma1 (potassium calcium-activated channel subfamily M alpha 1): implicated via orthology, IEA based on KCNMA1 (Hsa)
- Napa (NSF attachment protein alpha): implicated, IMP PMID:26156199
- Rorb (RAR-related orphan receptor B): implicated via orthology, IEA based on RORB (Hsa)
- Slc12a5 (solute carrier family 12 member 5): implicated via orthology, IEA based on SLC12A5 (Hsa)
- Slc2a1 (solute carrier family 2 member 1): implicated via orthology, IEA based on SLC2A1 (Hsa)
- Usp25 (ubiquitin specific peptidase 25): implicated via orthology, IEA based on USP25 (Hsa)

Further genes annotated to more specific terms (27):
Chd2 Fmr1 Gabrd Gabrg2 Hcn1 Robo1 Robo2 Robo3 Scn10a Scn11a Scn1a Scn1b Scn2a Scn3a Scn4a Scn5a Scn7a Scn8a Scn9a Slc25a10 Slc32a1 Slc6a1 Stx1b Tbc1d24 Vars1
Vars2 Zfhx3
